microRNA: hsa-miR-488-5p
Species: Homo sapiens
Database: DIANA-TarBase v9

Targets supported by HITS-CLIP (108):
- ABCD4 (ATP binding cassette subfamily D member 4)
- ABCG2 (ATP binding cassette subfamily G member 2 (JR blood group))
- ADGRL1 (adhesion G protein-coupled receptor L1)
- AK5 (adenylate kinase 5)
- AKIRIN1 (akirin 1)
- ANK2 (ankyrin 2)
- ANXA6 (annexin A6)
- AP2A2 (adaptor related protein complex 2 subunit alpha 2)
- ARFGEF3 (ARFGEF family member 3)
- ARHGAP35 (Rho GTPase activating protein 35)
- ARID5B (AT-rich interaction domain 5B)
- ASTN1 (astrotactin 1)
- ATF4 (activating transcription factor 4)
- ATP1A1 (ATPase Na+/K+ transporting subunit alpha 1)
- ATRN (attractin)
- BLNK (B cell linker)
- C21orf91 (chromosome 21 open reading frame 91)
- CCNG1 (cyclin G1)
- CDC23 (cell division cycle 23)
- CDC5L (cell division cycle 5 like)
- CEP43 (centrosomal protein 43)
- CLYBL (citramalyl-CoA lyase)
- CNR1 (cannabinoid receptor 1)
- CREG1 (cellular repressor of E1A stimulated genes 1)
- DCAF6 (DDB1 and CUL4 associated factor 6)
- DMXL2 (Dmx like 2)
- DYNC1H1 (dynein cytoplasmic 1 heavy chain 1)
- DYRK2 (dual specificity tyrosine phosphorylation regulated kinase 2)
- EFNA3 (ephrin A3)
- EFNA4-EFNA3 (EFNA4-EFNA3 readthrough)
- EFR3A (EFR3 homolog A)
- EFR3B (EFR3 homolog B)
- ERMP1 (endoplasmic reticulum metallopeptidase 1)
- FBXL17 (F-box and leucine rich repeat protein 17)
- FLRT2 (fibronectin leucine rich transmembrane protein 2)
- GALNT11 (polypeptide N-acetylgalactosaminyltransferase 11)
- GALNT13 (polypeptide N-acetylgalactosaminyltransferase 13)
- GDI2 (GDP dissociation inhibitor 2)
- GIGYF2 (GRB10 interacting GYF protein 2)
- GLS (glutaminase)
- GNB4 (G protein subunit beta 4)
- GPR63 (G protein-coupled receptor 63)
- HARS1 (histidyl-tRNA synthetase 1)
- HCFC2 (host cell factor C2)
- HNRNPLL (heterogeneous nuclear ribonucleoprotein L like)
- HSPA4 (heat shock protein family A (Hsp70) member 4)
- IDH2 (isocitrate dehydrogenase (NADP(+)) 2)
- IDI1 (isopentenyl-diphosphate delta isomerase 1)
- INTS4 (integrator complex subunit 4)
- ITGA6 (integrin subunit alpha 6)
- ITGB8 (integrin subunit beta 8)
- KCNS2 (potassium voltage-gated channel modifier subfamily S member 2)
- LGALS3 (galectin 3)
- LRP1B (LDL receptor related protein 1B)
- MADD (MAP kinase activating death domain)
- MAIP1 (matrix AAA peptidase interacting protein 1)
- MDH1 (malate dehydrogenase 1)
- METTL17 (methyltransferase like 17)
- MMD (monocyte to macrophage differentiation associated)
- NIPSNAP3A (nipsnap homolog 3A)
- NT5DC3 (5'-nucleotidase domain containing 3)
- NUCB1 (nucleobindin 1)
- OGFRL1 (opioid growth factor receptor like 1)
- OLA1 (Obg like ATPase 1)
- OXCT1 (3-oxoacid CoA-transferase 1)
- PAK1IP1 (PAK1 interacting protein 1)
- PAK5 (p21 (RAC1) activated kinase 5)
- PCBP2 (poly(rC) binding protein 2)
- PCNX1 (pecanex 1)
- PHF14 (PHD finger protein 14)
- PIEZO2 (piezo type mechanosensitive ion channel component 2)
- PLXNA1 (plexin A1)
- PLXNA2 (plexin A2)
- PPP2CB (protein phosphatase 2 catalytic subunit beta)
- PPP4R3A (protein phosphatase 4 regulatory subunit 3A)
- RANBP3 (RAN binding protein 3)
- RLIM (ring finger protein, LIM domain interacting)
- RNF130 (ring finger protein 130)
- RPRD1A (regulation of nuclear pre-mRNA domain containing 1A)
- RTN1 (reticulon 1)
- SERPINI1 (serpin family I member 1)
- SET (SET nuclear proto-oncogene)
- SLC25A33 (solute carrier family 25 member 33)
- SLC44A1 (solute carrier family 44 member 1)
- SNX7 (sorting nexin 7)
- SPAG9 (sperm associated antigen 9)
- TANC2 (tetratricopeptide repeat, ankyrin repeat and coiled-coil containing 2)
- TET3 (tet methylcytosine dioxygenase 3)
- THRB (thyroid hormone receptor beta)
- TMOD3 (tropomodulin 3)
- TOE1 (target of EGR1, exonuclease)
- TUT4 (terminal uridylyl transferase 4)
- UBA2 (ubiquitin like modifier activating enzyme 2)
- UBE2B (ubiquitin conjugating enzyme E2 B)
- UBE2J1 (ubiquitin conjugating enzyme E2 J1)
- UGGT2 (UDP-glucose glycoprotein glucosyltransferase 2)
- UQCRC2 (ubiquinol-cytochrome c reductase core protein 2)
- UTP3 (UTP3 small subunit processome component)
- VPS8 (VPS8 subunit of CORVET complex)
- VTA1 (vesicle trafficking 1)
- WDFY3 (WD repeat and FYVE domain containing 3)
- WDR1 (WD repeat domain 1)
- WDR19 (WD repeat domain 19)
- WDR35 (WD repeat domain 35)
- YWHAB (tyrosine 3-monooxygenase/tryptophan 5-monooxygenase activation protein beta)
- ZNF106 (zinc finger protein 106)
- ZNF207 (zinc finger protein 207)
- ZNF654 (zinc finger protein 654)

Targets supported by Luciferase Reporter Assay (1):
POMC
